Organism: Rattus norvegicus
Source: Gene Ontology annotations
Aspect: biological process
Evidence codes: IBA biological aspect of ancestor; IDA direct assay; IEA electronic annotation; IEP expression pattern; IGI genetic interaction; IMP mutant phenotype; ISO sequence orthology; ISS sequence or structural similarity

Genes annotated directly (28):
- Shank1 (SH3 and multiple ankyrin repeat domains 1): involved in, ISS; IBA; IEA; ISO
- Tacr1 (tachykinin receptor 1): involved in, IMP PMID:19071162; IEA
- Grin2a (glutamate ionotropic receptor NMDA type subunit 2A): involved in, IEA
- Abl1 (ABL proto-oncogene 1, non-receptor tyrosine kinase): involved in, IEP PMID:23532861
- Ucn (urocortin): involved in, IDA PMID:10366634
- Drd1 (dopamine receptor D1): acts upstream of or within, ISO | involved in, IMP PMID:15245880; IEP PMID:23437091; IEA; ISO
- Tacr3 (tachykinin receptor 3): involved in, IEA
- Crh (corticotropin releasing hormone): involved in, IDA PMID:10366634
- Grm5 (glutamate metabotropic receptor 5): involved in, IMP PMID:23026060
- Pgrmc1 (progesterone receptor membrane component 1): involved in, IGI with ComplexPortal:CPX-1134 PMID:25390368
- Agt (angiotensinogen): involved in, IDA PMID:15245880
- Drd2 (dopamine receptor D2): acts upstream of or within, ISO | involved in, IEA; ISO
- Glp1r (glucagon-like peptide 1 receptor): involved in, IDA PMID:12925848
- Brsk1 (BR serine/threonine kinase 1): involved in, IEA; ISO
- Nrgn (neurogranin): involved in, IEP PMID:12223542
- Shank2 (SH3 and multiple ankyrin repeat domains 2): involved in, IMP PMID:29970986
- Adrb2 (adrenoceptor beta 2): involved in, IDA PMID:2573754
- Elavl4 (ELAV like RNA binding protein 4): involved in, IEP PMID:15519747
- Drd5 (dopamine receptor D5): acts upstream of or within, ISO | involved in, IEA
- Nr3c1 (nuclear receptor subfamily 3, group C, member 1): involved in, IMP PMID:31329100
- Tac1 (tachykinin, precursor 1): involved in, IDA PMID:19071162
- Ntsr1 (neurotensin receptor 1): involved in, IMP PMID:24831231
- Drd4 (dopamine receptor D4): involved in, IMP PMID:15987936
- Shank3 (SH3 and multiple ankyrin repeat domains 3): involved in, IBA; ISO
- Actr2 (actin related protein 2): involved in, IEP PMID:27720500
- Eif4a3 (eukaryotic translation initiation factor 4A3): involved in, IEP PMID:22982623
- Slc6a1 (solute carrier family 6 member 1): acts upstream of, ISO
- Grin2b (glutamate ionotropic receptor NMDA type subunit 2B): involved in, IMP PMID:17328778

Genes annotated directly: involved in, ISO (9):
Reln, App, Cntnap2, Rapgef3, Map1a, Clstn2, Tsc1, Mecp2, Lgmn

Genes annotated directly: acts upstream of or within, ISO (19):
Asic1, Btg2, Cdk5, Chrna7, Chrnb2, Cln3, Cln8, Dbh, Gabra5, Grin1, Grm7, Htt, Neurod2, Ppt1, Rin1, Snap25, Specc1, Srf, Tnr

Further genes annotated to more specific terms (89):
Abca7, Abcc8, Abl2, Adam2, Adcy3, Adra1b, Ahr, Ap1s2, Apbb1, Atp1a2, Atp1a3, Atxn1, B4galt2, Bdnf, Braf, Cacna1c, Cacna1e, Cartpt, Cck, Chrd, Ckap5, Cntnap3, Comt, Creb1, Crhr1,
Csmd1, Ctns, Dbi, Dcdc2a, Ddhd2, Deaf1, Drd3, Fos, Fosl2, Foxb1, Gria1, Gria2, Gsk3b, Gucy2d, Hif1a, Hmgcr, Hrh1, Hrh2, Idua, Ift20, Itgb1, Kit, Kmt2a, Kras, Lrrn4,
Meis2, Mtor, Ndrg4, Neto1, Nf1, Nlgn3, Nog, Nps, Nptn, Nts, Oprk1, Oprl1, Pde1b, Pde8b, Pianp, Pias1, Pln, Ppp1r1b, Ptprz1, Rag1, Rgs14, Ric8a, Sct, Sgk1, Sigmar1,
Slc1a1, Slc6a4, Slc7a11, Srcin1, Syngap1, Synpo, Tafa2, Tanc1, Tbr1, Tpbg, Ttc36, Tuba1a, Twf1, Zzef1

GO term: associative learning
Learning by associating a stimulus (the cause) with a particular outcome (the effect).
Identifier: GO:0008306
Synonyms: classical conditioning; conditional learning; conditional response; Pavlovian conditioning
Parent terms: is a learning
Child terms with annotated genes: conditioned taste aversion (8); olfactory learning (5); visual learning (79); conditioned place preference (18)
